GO term: I-SMAD binding
Species: Xenopus tropicalis
Database: Gene Ontology annotations
Description: Binding to an inhibitory SMAD signaling protein.
Identifier: GO:0070411
Parent terms: is a SMAD binding
Aspect: molecular function
Evidence codes: IBA biological aspect of ancestor

Genes annotated directly: enables, IBA (11):
LOC116406464, smad10, axin2, smad9, smad1, smad6.2, smad3, smad6, smad4, smad7, smad2
